# positive regulation of cytokinesis

Organism: Homo sapiens
Source: Harmonizome dataset GO Biological Process Annotations 2023
Set type: biological process
Association: gene-biological process associations from curated gene annotations
Measurement: association by literature curation

Any process that activates or increases the frequency, rate or extent of the division of the cytoplasm of a cell, and its separation into two daughter cells. (Gene Ontology, GO_0032467)

Genes (40):
- AURKB (aurora kinase B)
- AURKC (aurora kinase C)
- BIRC5 (baculoviral IAP repeat containing 5)
- CDC14A (cell division cycle 14A)
- CDC14B (cell division cycle 14B)
- CDC14C (cell division cycle 14C)
- CDC25B (cell division cycle 25B)
- CDC42 (cell division cycle 42)
- CDC6 (cell division cycle 6)
- CDCA8 (cell division cycle associated 8)
- CENPV (centromere protein V)
- CIT (citron rho-interacting serine/threonine kinase)
- CSPP1 (centrosome and spindle pole associated protein 1)
- CUL3 (cullin 3)
- CXCR5 (C-X-C motif chemokine receptor 5)
- DRD2 (dopamine receptor D2)
- DRD3 (dopamine receptor D3)
- ECT2 (epithelial cell transforming 2)
- GIPC1 (GIPC PDZ domain containing family member 1)
- INCENP (inner centromere protein)
- KIF14 (kinesin family member 14)
- KIF20B (kinesin family member 20B)
- KIF23 (kinesin family member 23)
- MAP10 (microtubule associated protein 10)
- MRGPRX2 (MAS related GPR family member X2)
- OPN1LW (opsin 1, long wave sensitive)
- OPN1MW (opsin 1, medium wave sensitive)
- OR1A2 (olfactory receptor family 1 subfamily A member 2)
- OR2A4 (olfactory receptor family 2 subfamily A member 4)
- PKN2 (protein kinase N2)
- PKP4 (plakophilin 4)
- PRKCE (protein kinase C epsilon)
- RACGAP1 (Rac GTPase activating protein 1)
- RHOA (ras homolog family member A)
- RXFP3 (relaxin family peptide receptor 3)
- SPAST (spastin)
- SSTR5 (somatostatin receptor 5)
- SVIL (supervillin)
- TAS1R2 (taste 1 receptor member 2)
- TAS2R13 (taste 2 receptor member 13)

Link: http://amigo.geneontology.org/amigo/term/GO_0032467
